autosomal dominant primary microcephaly 26
Caenorhabditis elegans, Alliance of Genome Resources disease annotations

A primary microcephaly that is characterized by progressive microcephaly beginning at birth and associated with global developmental delay with variably impaired intellectual development and that has material basis in heterozygous mutation in the LMNB1 gene on chromosome 5q23.

Identifier: DOID:0051037
Synonyms: LMNB1-RELATED PRIMARY MICROCEPHALY; MCPH26; MICROCEPHALY 26, PRIMARY, AUTOSOMAL DOMINANT; primary autosomal dominant microcephaly 26
Parent terms: is a autosomal dominant primary microcephaly
Evidence codes: IEA electronic annotation

Associated genes (6):
- lmn-1 (Lamin-1): implicated via orthology, IEA based on LMNB1 (Hsa)
- ifa-1 (Intermediate filament protein A;Intermediate filament protein ifa-1): implicated via orthology, IEA based on LMNB1 (Hsa)
- ifd-1 (Intermediate filament protein ifd-1): implicated via orthology, IEA based on LMNB1 (Hsa)
- mua-6 (Intermediate filament protein ifa-2): implicated via orthology, IEA based on LMNB1 (Hsa)
- ifb-2 (Intermediate filament protein ifb-2): implicated via orthology, IEA based on LMNB1 (Hsa)
- ifa-3 (Intermediate filament protein ifa-3): implicated via orthology, IEA based on LMNB1 (Hsa)
